Organism: Homo sapiens
Source: KEA3, STRING library
Content: functional partners from STRING

Associated proteins (2095):
A1BG-AS1, A2M, AAMP, ABCE1, ABL1, ABL2, ABR, ABTB1, ACACA, ACACB, ACAP1, ACAP2, ACAP3, ACSL3, ACTB, ACTG1, ACTN1, ACTN2, ACTN3, ACTN4, ACTR10, ACTRT3, ACVR1, ACVR1B, ACVR1C,
ACVR2A, ACVR2B, ACVRL1, ADAM9, ADAP1, ADAP2, ADCY1, ADCY10, ADCY2, ADCY3, ADCY4, ADCY5, ADCY6, ADCY7, ADCY8, ADCY9, ADGB, AFF4, AFG2A, AFG2B, AGAP1, AGAP10P, AGAP14P, AGAP2, AGAP3,
AGAP4, AGAP5, AGAP6, AGFG1, AGFG2, AGXT2, AHI1, AHSG, AJUBA, AK3, AKAP12, AKAP8, AKT1, AKT2, AKT3, ALAS1, ALAS2, ALB, ALDH18A1, ALDH3B1, ALK, AMBRA1, AMHR2, AMPD1, AMPD2,
AMPH, ANGPTL1, ANK1, ANK2, ANK3, ANKAR, ANKDD1A, ANKDD1B, ANKEF1, ANKFY1, ANKHD1, ANKK1, ANKLE1, ANKMY2, ANKRA2, ANKRD1, ANKRD10, ANKRD16, ANKRD17, ANKRD18A, ANKRD18B, ANKRD2, ANKRD20A1, ANKRD20A2P, ANKRD20A3P,
ANKRD20A4P, ANKRD22, ANKRD23, ANKRD24, ANKRD26, ANKRD27, ANKRD28, ANKRD29, ANKRD30A, ANKRD30B, ANKRD30BL, ANKRD35, ANKRD36, ANKRD36B, ANKRD36C, ANKRD37, ANKRD39, ANKRD42, ANKRD44, ANKRD45, ANKRD46, ANKRD49, ANKRD50, ANKRD52, ANKRD53,
ANKRD54, ANKRD55, ANKRD6, ANKRD60, ANKRD61, ANKRD62, ANKRD63, ANKRD65, ANKRD66, ANKRD7, ANKRD9, ANKS1A, ANKS1B, ANKS3, ANKS4B, ANKS6, ANXA3, ANXA7, APAF1, APC, APP, APPL1, APPL2, AQP10, AQP3,
AQP7, AQP9, ARAF, ARAP1, ARAP2, ARAP3, AREL1, ARF1, ARF3, ARF4, ARF5, ARF6, ARFGAP1, ARFGAP2, ARFGAP3, ARHGAP12, ARHGAP15, ARHGAP19, ARHGAP27, ARHGAP29, ARHGAP45, ARHGAP9, ARHGDIA, ARHGEF11, ARHGEF12,
ARHGEF28, ARHGEF3, ARID4A, ARID4B, ARL1, ARL10, ARL11, ARL13B, ARL14, ARL15, ARL16, ARL17A, ARL17B, ARL3, ARL4A, ARL4C, ARL4D, ARL5A, ARL5B, ARL5C, ARL6, ARL8A, ARL8B, ARL9, ARNT2,
ARPC3, ASAP1, ASAP2, ASAP3, ASB1, ASB10, ASB11, ASB12, ASB13, ASB14, ASB15, ASB16, ASB18, ASB2, ASB3, ASB4, ASB5, ASB6, ASB7, ASB8, ASB9, ASCC1, ASH2L, ASPM, ASZ1,
ATAD1, ATAD2B, ATF2, ATF3, ATF7, ATP23, ATP2A1, ATP2A2, ATP2A3, ATP2B1, ATP2B2, ATP2B3, ATP2B4, ATP2C1, ATP2C2, ATP5F1A, ATP5PB, ATP6V1A, ATR, AUH, AURKA, AURKB, AXIN1, AXL, AZIN1,
BAG3, BAG4, BAG6, BARD1, BATF, BATF2, BATF3, BBS10, BCAT2, BCKDK, BCL2A1, BCL2L11, BCL2L13, BCL3, BCL6, BCLAF1, BCR, BIN1, BIN2, BIN3, BIRC5, BIRC6, BLK, BMAL1, BMP5,
BMPR1A, BMPR1B, BMPR2, BMX, BOLA2, BOLA2B, BOLL, BPTF, BRAF, BRD2, BRD3, BRD4, BRDT, BRSK1, BRSK2, BTAF1, BTBD1, BTG3, BTK, BUB1, BUB1B-PAK6, BZW1, C3, C3AR1, C4A,
C4B, C5AR1, C5AR2, C6, CABLES2, CACNB3, CACNG7, CALM1, CALM3, CALML3, CAMK1, CAMK1D, CAMK1G, CAMK2A, CAMK2B, CAMK2D, CAMK2G, CAMK4, CAMKK1, CAMKK2, CAMKV, CAMSAP3, CAMTA1, CAMTA2, CAP1,
CAPN1, CAPN10, CAPN11, CAPN12, CAPN13, CAPN14, CAPN15, CAPN2, CAPN3, CAPN5, CAPN6, CAPN7, CAPN8, CAPN9, CAPRIN1, CAPS, CAPS2, CAPSL, CARD16, CARD17P, CARD18, CARD8, CASK, CASKIN1, CASKIN2,
CASP1, CASP10, CASP14, CASP16P, CASP2, CASP3, CASP4, CASP5, CASP6, CASP7, CASP8, CASP9, CASQ2, CAT, CCDC120, CCDC144A, CCDC34, CCDC85A, CCDC85B, CCDC85C, CCL2, CCL20, CCNA2, CCNB1, CCNC,
CCND1, CCND2, CCND3, CCNG1, CCNG2, CCNI, CCNK, CCT2, CCT3, CCT4, CCT5, CCT6A, CCT6B, CCT7, CCT8, CD2, CD244, CD4, CD44, CD48, CD84, CD8A, CDC14A, CDC14B, CDC20,
CDC20B, CDC25A, CDC25B, CDC25C, CDC27, CDC34, CDC37, CDC37L1, CDC42, CDC42BPA, CDC42BPB, CDC42BPG, CDC42EP2, CDC42EP3, CDC42EP5, CDC45, CDC50A, CDC5L, CDC6, CDC7, CDCA8, CDK1, CDK12, CDK13, CDK14,
CDK15, CDK16, CDK17, CDK18, CDK19, CDK2, CDK20, CDK3, CDK4, CDK6, CDK7, CDKN1A, CDKN1B, CDKN2A, CDKN2B, CDKN2C, CDKN2D, CDKN3, CDV3, CDYL, CDYL2, CEP152, CEP170, CEP44, CEP63,
CFAP52, CFLAR, CHEK1, CHMP2B, CHN1, CHN2, CHP1, CHP2, CHUK, CIB1, CIB4, CILK1, CIRBP, CIT, CKS2, CLHC1, CLIC1, CLIP1, CLK1, CLK2, CLK3, CLK4, CLTC, CLTCL1, CNBD2,
CNNM3, CNOT4, CNPPD1, COL6A2, COPB1, COPG1, COPS5, CORO2B, COX5B, CPLANE2, CPO, CREB5, CRY1, CRY2, CRYAB, CS, CSE1L, CSK, CSNK1A1, CSNK1D, CSNK1G3, CSNK2A1, CSNK2A2, CSNK2A3, CSTF2,
CSTF2T, CTH, CTNNB1, CTTNBP2, CUL2, CUL3, CUX1, CUX2, CXCL2, CYB5A, CYB5B, CYB5D1, CYB5R1, CYB5R2, CYB5R3, CYB5R4, CYB5R5, CYCS, DAAM1, DAAM2, DAPK1, DAPK2, DAPK3, DAZL, DCAF11,
DCC, DCLK1, DCLK2, DCLK3, DCLRE1C, DDX18, DDX21, DDX6, DDX60, DDX60L, DECR1, DEK, DES, DHRS3, DHX15, DHX34, DICER1, DIRAS1, DIRAS2, DIRAS3, DIS3, DIS3L, DIS3L2, DISC1, DLD,
DLG1, DMC1, DMPK, DMXL2, DNAJA1, DNAJA3, DNAJB1, DNAJC10, DNAJC2, DNAJC27, DNAJC6, DOK2, DPM1, DPYSL2, DRC11, DRC11L, DROSHA, DSTYK, DUSP1, DUSP10, DUSP12, DUSP13B, DUSP14, DUSP15, DUSP16,
DUSP18, DUSP19, DUSP2, DUSP21, DUSP22, DUSP23, DUSP26, DUSP28, DUSP29, DUSP3, DUSP4, DUSP5, DUSP6, DUSP7, DUSP8, DUSP9, DVL1, DVL2, DVL3, DYNC1LI1, DYRK1A, DYRK1B, E2F3, ECH1, ECHDC1,
ECHDC2, ECHS1, ECI1, ECI2, ECPAS, EEF1A1, EEF1A2, EEF1E1, EEF1G, EEF2, EEPD1, EFHB, EFL1, EFTUD2, EGFR, EGLN3, EGR1, EGR2, EGR3, EHBP1, EHBP1L1, EHHADH, EIF2A, EIF2S3, EIF3C,
EIF3J, EIF4B, EIF4EBP2, EIF4G2, EIF4H, ELAC1, ELK1, ELK3, ELK4, ELOB, ELOC, EMP1, ENOPH1, ENY2, EP300, EPHA1, EPHA10, EPHA2, EPHA3, EPHA4, EPHA5, EPHA6, EPHA7, EPHA8, EPHB1,
EPHB2, EPHB3, EPHB4, EPHB6, EPM2A, EPS15L1, ERAS, ERBB2, ERBB3, ERCC4, ERF, ERG, ERN1, ERN2, ESPL1, ESPN, ESPNL, ESS2, ETF1, ETS1, ETS2, ETV1, ETV2, ETV3, ETV3L,
ETV4, ETV5, EZR, FA2H, FABP5, FAM53A, FAM90A1, FANCM, FANK1, FASLG, FASTKD5, FBLIM1, FBXL5, FBXO42, FCER1G, FCHO1, FCHO2, FDFT1, FEM1A, FEM1B, FEM1C, FER, FES, FEV, FGA,
FGFBP3, FGR, FHDC1, FHL1, FHL2, FHL3, FHL5, FIGN, FIGNL1, FLI1, FMN1, FMN2, FMNL1, FMR1, FNDC1, FNDC4, FNTB, FOS, FOSB, FOSL1, FOSL2, FOXO3, FRAT1, FRAT2, FRK,
FRMD4A, FRMD4B, FRMPD2, FTH1, FYN, FZR1, G3BP2, GABPA, GABPB1, GABPB2, GADD45A, GAK, GAMT, GAPDH, GAPVD1, GARNL3, GAS7, GATA2, GATA4, GATA6, GCAT, GCN1, GDI1, GDI2, GEM,
GFM1, GFPT1, GFPT2, GGA3, GGNBP2, GHR, GINS2, GIT1, GIT2, GLI3, GLIS2, GLO1, GLRX3, GLRX5, GMFB, GMIP, GNA11, GNA12, GNA13, GNA14, GNA15, GNAI1, GNAI2, GNAI3, GNAL,
GNAO1, GNAQ, GNAS, GNAT1, GNAT2, GNAT3, GNAZ, GNB1, GNB2, GNB3, GNB4, GNB5, GPD1, GPD1L, GPD2, GPN2, GPX8, GRB2, GRID2IP, GRIN1, GSK3A, GSK3B, GSPT1, GSPT2, GSR,
GSS, GTF2A2, GUCY1A1, GUCY1A2, GUCY1B1, GUCY2C, GUCY2D, GUCY2F, GYS1, H1-0, HACE1, HADHA, HAL, HBS1L, HCK, HDAC11, HDAC2, HECTD1, HECTD2, HECTD3, HECW1, HECW2, HELZ2, HERC2, HERC3,
HERC4, HERC5, HERC6, HIBCH, HIF1AN, HIPK4, HMGA2, HMGCR, HNF4A, HNF4G, HNRNPA0, HNRNPA1, HNRNPA1L2, HNRNPA2B1, HNRNPA3, HNRNPAB, HNRNPC, HNRNPCL1, HNRNPCL2, HNRNPD, HNRNPDL, HNRNPM, HP, HPRT1, HRAS,
HRK, HSF1, HSF2, HSF4, HSF5, HSFX1, HSFX2, HSP90AA1, HSP90AB1, HSP90B1, HSPA13, HSPA14, HSPA1A, HSPA4, HSPA4L, HSPA5, HSPA9, HSPB1, HSPB2, HSPB3, HSPB6, HSPD1, HSPH1, HUNK, HUWE1,
IDE, IDH3B, IFNG, IGDCC3, IGDCC4, IGF1, IGF1R, IGF2R, IGSF10, IGSF23, IKBKB, IKBKE, IKZF5, IL2, IL2RA, IL3, IL4, IL4I1, IL6, ILF2, ILK, ILKAP, ILRUN, INAVA, INF2,
INPP5A, INS, INSR, INSRR, INVS, IP6K1, IP6K2, IP6K3, IPMK, IPO4, IPO7, IPO8, IRAK1, IRAK2, IRAK3, IRAK4, ISYNA1, ITCH, ITGB1BP2, ITK, ITM2A, ITSN1, ITSN2, JAK1, JAK2,
JAK3, JDP2, JKAMP, JUN, JUNB, JUND, KALRN, KANK1, KANK2, KANK3, KANK4, KDM1A, KDM1B, KDM6A, KDM6B, KIDINS220, KIF16B, KIF20A, KIF20B, KIF23, KIF2A, KIF5A, KIF5B, KIF5C, KIR2DL1,
KL, KLF10, KLF12, KLF15, KLF4, KLF5, KLF6, KLF7, KLHDC1, KLHDC10, KLHDC2, KLHDC9, KLHL24, KLHL29, KLRD1, KPNA3, KPNA4, KPNB1, KRAS, KREMEN1, KREMEN2, KSR1, KSR2, LAD1, LAMTOR2,
LAMTOR3, LCK, LDHA, LEMD3, LEO1, LIMCH1, LIMD1, LIMK1, LIMK2, LIMS1, LIMS2, LIMS3, LIMS4, LMAN2L, LMCD1, LMLN, LMNA, LMNB1, LMNB2, LMNTD1, LMNTD2, LMO7, LONRF2, LPIN1, LPP,
LRP6, LRPPRC, LRRK1, LRRK2, LTK, LY9, LYN, MACO1, MAGI1, MAGI2, MAGI3, MAGIX, MAK, MALRD1, MAMDC4, MAOA, MAOB, MAP2K1, MAP2K2, MAP2K3, MAP2K4, MAP2K5, MAP2K6, MAP2K7, MAP3K1,
MAP3K10, MAP3K11, MAP3K12, MAP3K14, MAP3K19, MAP3K2, MAP3K20, MAP3K21, MAP3K3, MAP3K4, MAP3K6, MAP3K7, MAP3K7CL, MAP3K8, MAP3K9, MAP4K1, MAP4K3, MAP4K4, MAP7D1, MAPK1, MAPK10, MAPK11, MAPK12, MAPK13, MAPK14,
MAPK15, MAPK3, MAPK4, MAPK7, MAPK8, MAPK9, MAPKAP1, MAPKAPK2, MAPKAPK3, MAPKAPK5, MAPRE1, MAPRE2, MAPRE3, MAPT, MARCHF7, MATK, MATR3, MBP, MCL1, MCM2, MCM3, MCM4, MCM5, MCM6, MCM7,
MCM8, MCM9, MCMDC2, MDM2, MED8, MEF2A, MEF2B, MEF2C, MEF2D, MEIOSIN, MELK, MEMO1, MERTK, MET, METAP1, METAP2, METTL14, METTL3, MEX3C, MIB1, MIB2, MITF, MKKS, MKNK1, MKNK2,
MKRN2OS, MLIP, MLKL, MMADHC, MOB4, MOK, MORF4L1, MORF4L2, MOS, MPHOSPH8, MPPE1, MPPED2, MRAS, MRPL1, MRPL11, MRPL13, MRPL17, MRPL3, MRPL44, MRPS22, MRPS25, MSN, MST1R, MSTN, MT-CO1,
MT-ND3, MTMR6, MTOR, MTPAP, MTPN, MTREX, MUS81, MUSK, MYC, MYCBP2, MYEF2, MYH1, MYH10, MYH3, MYH8, MYLK2, MYLK3, MYLK4, MYNN, MYO1B, MYO1E, MYO1F, MYO1G, MYO5A, MYO5B,
MYO5C, MYO9A, MYO9B, MZF1, NAA15, NAA16, NAB2, NANOG, NBR1, NCBP1, NCBP2, NCBP2L, NCF1, NCF4, NCK1, NCOA3, NCR1, NDUFA9, NEDD4, NEDD4L, NEK1, NEK10, NEK11, NEK2, NEK3,
NEK4, NEK5, NEK8, NEK9, NELFB, NEO1, NET1, NEURL4, NF1, NF2, NFE2L2, NFKB1, NFKB2, NFKBIA, NFKBIB, NFKBID, NFKBIE, NFKBIZ, NFYA, NHLRC1, NIM1K, NKAIN2, NKPD1, NLK, NMD3,
NME1, NME1-NME2, NME2, NME3, NME4, NME5, NME6, NME7, NME8, NME9, NOM1, NPDC1, NPM1, NPR1, NPR2, NPR3, NR1D1, NRARP, NRAS, NRG1, NRG2, NSF, NTF3, NTRK1, NTRK2,
NTRK3, NUDT12, NUP107, NUP153, NUP37, NUP58, NVL, OBSCN, OGT, OPLAH, ORM1, ORMDL2, OSR2, OXNAD1, P2RY14, PAAF1, PAF1, PAK1, PAK2, PAK3, PAK4, PAK5, PASK, PBK, PBRM1,
PC, PCBP1, PCBP2, PCBP3, PCBP4, PCCB, PCDHAC1, PCDHB15, PCDHGB6, PCID2, PCNP, PCYT1A, PCYT1B, PDE4B, PDGFB, PDIK1L, PDK1, PDK2, PDK3, PDK4, PDP1, PDP2, PDPK1, PDZD11, PEA15,
PER1, PER2, PER3, PEX1, PEX6, PFDN2, PFN1, PFN2, PFN4, PGGHG, PGGT1B, PGK1, PGK2, PGS1, PHACTR1, PHACTR2, PHACTR3, PHACTR4, PHKB, PHLPP1, PHLPP2, PI3, PI4KA, PI4KB, PIAS1,
PICK1, PIDD1, PIGG, PIH1D1, PIK3C2A, PIK3C2B, PIK3C2G, PIK3C3, PIK3CA, PIK3CB, PIK3CD, PIK3CG, PIK3R2, PIKFYVE, PIM1, PIM2, PIM3, PKDCC, PKMYT1, PKN1, PKN2, PKN3, PLCB1, PLCB2, PLCB3,
PLCB4, PLCD1, PLCD3, PLCD4, PLCE1, PLCG2, PLCH1, PLCH2, PLCL1, PLCL2, PLCZ1, PLD1, PLD2, PLD6, PLEKHA5, PLEKHA7, PLK1, PLOD2, PLS1, PLSCR1, PLSCR2, PLSCR3, PMPCB, PNCK, PNPLA6,
PNPLA7, PNRC2, POFUT3, POFUT4, POLE2, POLR1A, POLR2A, POLR3A, POTEF, PP2D1, PPCDC, PPEF1, PPEF2, PPFIBP2, PPIP5K1, PPIP5K2, PPM1A, PPM1B, PPM1D, PPM1E, PPM1F, PPM1G, PPM1K, PPM1L, PPM1N,
PPP1CA, PPP1CB, PPP1CC, PPP1R12A, PPP1R12B, PPP1R12C, PPP1R16A, PPP1R16B, PPP1R27, PPP2CA, PPP2CB, PPP2R2A, PPP2R2B, PPP2R2C, PPP2R2D, PPP2R5E, PPP3CA, PPP3CB, PPP3CC, PPP3R1, PPP3R2, PPP4C, PPP5C, PPP5D1P, PPP6C,
PPTC7, PRDX1, PRDX2, PRDX3, PRDX4, PRDX6, PRICKLE1, PRICKLE2, PRICKLE3, PRICKLE4, PRKAA1, PRKAA2, PRKACA, PRKACB, PRKACG, PRKAG1, PRKAG2, PRKAG3, PRKAR1A, PRKAR1B, PRKAR2A, PRKAR2B, PRKCB, PRKCD, PRKCE,
PRKCH, PRKCI, PRKCQ, PRKCZ, PRKDC, PRKG1, PRKG2, PRKX, PRP4K, PRTG, PSEN1, PSKH1, PSKH2, PSMA1, PSMA2, PSMA3, PSMA4, PSMA5, PSMA6, PSMA7, PSMA8, PSMB1, PSMB10, PSMB11, PSMB2,
PSMB3, PSMB4, PSMB5, PSMB6, PSMB7, PSMB8, PSMB9, PSMC1, PSMC2, PSMC3, PSMC4, PSMC5, PSMC6, PSMD1, PSMD10, PSMD11, PSMD12, PSMD13, PSMD14, PSMD2, PSMD3, PSMD4, PSMD5, PSMD6, PSMD7,
PSMD8, PSMD9, PSME1, PSME2, PSME3, PSME4, PSMF1, PSTPIP1, PSTPIP2, PTEN, PTGS2, PTK2, PTK2B, PTK6, PTK7, PTP4A1, PTPDC1, PTPN1, PTPN11, PTPN12, PTPN13, PTPN14, PTPN18, PTPN2, PTPN20,
PTPN21, PTPN22, PTPN23, PTPN3, PTPN4, PTPN5, PTPN6, PTPN7, PTPN9, PTPRA, PTPRB, PTPRC, PTPRD, PTPRE, PTPRF, PTPRG, PTPRH, PTPRJ, PTPRK, PTPRM, PTPRN, PTPRN2, PTPRO, PTPRQ, PTPRR,
PTPRS, PTPRT, PTPRU, PTPRZ1, PUM1, PUM2, PXN, PXYLP1, PYGL, R3HDM1, R3HDM2, RAB11A, RAB11B, RAB12, RAB14, RAB1A, RAB21, RAB25, RAB2A, RAB2B, RAB39A, RAB39B, RAB42, RAB4A, RAB4B,
RABEPK, RABGEF1, RABGGTB, RABL2A, RABL2B, RAC1, RAC2, RAC3, RACK1, RAD1, RAD23B, RAD51, RAD51B, RAD51C, RAD51D, RAET1G, RAF1, RAI14, RALA, RALB, RALGAPA1, RALGAPA2, RALGPS1, RALGPS2, RALY,
RALYL, RAN, RAP1A, RAP1B, RAP1GAP, RAP1GAP2, RAP2A, RAP2B, RAP2C, RAPGEF1, RAPGEF2, RASA1, RASD1, RASD2, RASGEF1B, RASGRF1, RASGRF2, RASGRP1, RASGRP2, RASGRP3, RASGRP4, RASL10A, RASL10B, RASL11A, RASL11B,
RASL12, RAVER1, RBM3, RBM34, RBMX2, RCN2, RDX, REM1, REM2, RERG, RERGL, RESP18, RFXANK, RGS19, RGS2, RHBDL3, RHEB, RHEBL1, RHOA, RHOB, RHOBTB1, RHOBTB2, RHOBTB3, RHOC, RHOD,
RHOF, RHOG, RHOH, RHOJ, RHOQ, RHOT1, RHOT2, RHOU, RHOV, RIOK2, RIPK1, RIPK2, RIPK3, RIPK4, RIT1, RIT2, RNASEH1, RNASEL, RND1, RND2, RND3, RNF7, RNF8, ROCK1, ROCK2,
ROR1, ROR2, RORA, RORB, ROS1, RPAP3, RPS21, RPS27A, RPS27L, RPS6KA1, RPS6KA2, RPS6KA3, RPS6KA4, RPS6KA5, RPS6KA6, RPS6KB1, RPS6KB2, RPS6KC1, RPS6KL1, RRAD, RRAS, RRAS2, RSL24D1, RXRG, SACM1L,
SAMD4B, SAMD9L, SAR1B, SCAND3, SCEL, SDHA, SDK2, SEM1, SENP6, SENP7, SEPTIN1, SEPTIN2, SEPTIN5, SEPTIN7, SERGEF, SERPINC1, SET, SETDB2, SETSIP, SF3B3, SGIP1, SGK1, SGK2, SGK3, SGTA,
SGTB, SH2D1A, SH3PXD2A, SH3PXD2B, SHANK1, SHANK2, SHC1, SHH, SIPA1, SIPA1L1, SIPA1L2, SIPA1L3, SKIC2, SKIC3, SKP1, SLAMF1, SLAMF6, SLC12A8, SLC25A10, SLC27A4, SLC2A10, SLC2A12, SLC2A13, SLC2A6, SLC2A8,
SLC66A1, SLC66A2, SLC9A1, SLC9A2, SLC9A3, SLC9A4, SLC9A5, SLC9A6, SLC9A7, SLC9A8, SLC9A9, SLC9B1, SLC9B2, SLC9C1, SLC9C2, SLF1, SLIRP, SLMAP, SMAD2, SMAD4, SMAP1, SMAP2, SMARCA2, SMARCA4, SMARCA5,
SMG1, SMPD2, SMURF1, SMURF2, SMYD1, SMYD2, SMYD3, SMYD4, SMYD5, SNAPC4, SNCAIP, SNIP1, SNRNP35, SNRNP70, SNX15, SNX4, SOD1, SOD2, SOD3, SOS1, SOS2, SOX1, SOX10, SOX11, SOX12,
SOX13, SOX14, SOX15, SOX17, SOX18, SOX2, SOX21, SOX3, SOX30, SOX4, SOX5, SOX6, SOX7, SOX8, SOX9, SP1, SPAST, SPEG, SPON1, SPTLC1, SPTLC2, SPTLC3, SRBD1, SRC, SRF,
SRMS, SRPK1, SRPK2, SRPK3, SRPRB, SRSF1, SRSF10, SRSF12, SRSF4, SRSF5, SRSF6, SRSF9, SSH1, SSH2, SSH3, SSR1, ST7, STAT3, STIP1, STK11, STK17A, STK17B, STK24, STK25, STK26,
STK32A, STK32B, STK32C, STK33, STK35, STK40, STKLD1, STS, STUB1, STX1A, STYX, STYXL1, STYXL2, SUB1, SUGT1, SULF2, SULT2B1, SUMO1, SUOX, SUPT20H, SUPT3H, SUPT4H1, SUPT5H, SUPT6H, SYK,
SYNCRIP, TAB1, TAB3, TADA2A, TADA2B, TAF1C, TANC1, TANC2, TAOK1, TBK1, TBL1XR1, TCAF1, TCAP, TCEA1, TCEA2, TCF12, TCP1, TDP2, TEAD1, TEAD2, TEAD3, TEAD4, TEC, TEN1-CDK3, TES,
TESC, TESK1, TESK2, TFAM, TFB2M, TFDP1, TFDP3, TGFBR1, TGFBR2, TGM2, TIA1, TIAL1, TIMM10, TKT, TLN2, TM2D1, TMED5, TMOD3, TNF, TNFAIP3, TNKS, TNKS2, TNNI3K, TNRC6A, TNS1,
TNS2, TNS3, TNS4, TOM1, TOM1L1, TOM1L2, TONSL, TOPBP1, TP53, TP53BP1, TPM1, TPM2, TPM3, TPM4, TPTE, TPTE2, TRA2A, TRA2B, TRAP1, TRAPPC2L, TREH, TRIB1, TRIB2, TRIB3, TRIM23,
TRIM33, TRIO, TRIP12, TRIP13, TRIP6, TRMT2A, TRNAU1AP, TRPA1, TRRAP, TSPYL1, TSPYL2, TSPYL4, TSPYL5, TSPYL6, TSSK1B, TSSK2, TSSK3, TSSK4, TSSK6, TTC33, TUBA1A, TUBA1B, TUBA1C, TUBA3C, TUBA3D,
TUBA3E, TUBA4A, TUBA8, TUBAL3, TUBB, TUBB4A, TUBB6, TUBD1, TUBG1, TUBG2, TUFM, TXK, TXN, TXNDC2, TXNDC8, TXNDC9, TXNRD1, TYK2, TYR, TYRO3, TYROBP, U2SURP, UACA, UBA52, UBB,
UBC, UBE2A, UBE2B, UBE2C, UBE2D1, UBE2D2, UBE2D3, UBE2D4, UBE2E1, UBE2E2, UBE2E3, UBE2G1, UBE2I, UBE2J1, UBE2K, UBE2L3, UBE2L6, UBE2N, UBE2O, UBE2R2, UBE2S, UBE2T, UBE2U, UBE2W, UBE2Z,
UBE3A, UBE3B, UBE3C, UBR5, UBXN7, UCHL5, UHMK1, ULK1, ULK2, ULK3, UQCRC2, UQCRFS1, USH1G, USP10, USP14, USP20, USP32, USP33, USP36, USP6NL, USP9X, VAMP7, VARS1, VAV1, VCP,
VIM, VKORC1L1, VMP1, VPS26A, VRK3, VTA1, WDR13, WDR27, WDR31, WDR38, WDR49, WDR5, WDR5B, WDR88, WDR90, WEE1, WEE2, WSB1, WSB2, WSCD1, WSCD2, WTIP, WWC1, WWC2, WWC3,
WWP1, WWP2, WWTR1, XPO1, XPO5, XPO6, XPOT, XRCC3, YAP1, YES1, YME1L1, YTHDF3, YWHAQ, YWHAZ, ZAP70, ZC3H12A, ZCRB1, ZFAND5, ZFP1, ZFP36, ZFP36L1, ZFP36L2, ZMYND15, ZMYND8, ZNF185,
ZNF28, ZNF302, ZNF329, ZNF346, ZNF462, ZNF541, ZNF600, ZNF618, ZNF658, ZNF66, ZNF671, ZNF7, ZNF717, ZNF770, ZNF800, ZNF813, ZNF92, ZSCAN1, ZYX, ZZZ3

Kinase: MAPK6 (mitogen-activated protein kinase 6)
